Organism: Caenorhabditis elegans
Source: WormEnrichr library GO Molecular Function AutoRIF Predicted zscore
Set type: genes predicted for the term from their co-expression with genes already linked to it

Genes (199):
mrp-1, mua-6, ncs-2, cah-3, ifb-1, bcf-1, math-26, ptr-14, apy-1, K03A11.5, pho-1, eat-6, got-1.2, dsc-4, test-1, klp-4, nrfl-1, fut-1, mct-3, gyg-1, fbxl-4, vha-16, K02D10.1, vha-6, nspg-7.1,
Y43C5A.2, ifc-1, bas-1, gcy-28, cpna-1, gcst-1, pcp-2, clh-1, lbp-6, ipla-7, Y54F10AM.8, ttr-18, T19D12.1, vha-12, tax-6, ctsa-3.1, pcp-1, vha-20, gst-36, hrg-11.3, pat-12, R07E3.1, tdo-2, glt-1, ifp-1,
far-8, nep-22, trak-1, mlc-1, K12H4.7, gcp-2.1, tre-3, nep-2, exc-15, atn-1, ctsa-2, irg-7, F21D5.3, nkb-1, hpo-34, nhx-8, dpyd-1, hmit-1.3, pcp-3, ads-1, smp-2, C14H10.3, vha-5, F09B12.3, gly-5,
act-5, kcc-2, Y16B4A.2, ifc-2, pept-1, pgm-2, F07A11.4, F56F10.1, ZC434.9, spig-11, alp-1, idhg-2, zyx-1, acl-7, oat-1, cept-1, haf-4, hir-1, nhx-2, C18B2.5, ugt-17, lim-9, gta-1, pmt-2, aqp-7,
ptr-24, spl-1, tni-4, inx-16, itx-1, pmt-1, acs-5, strt-10, fbl-1, ifb-2, vha-11, sptl-1, snf-3, mans-2, ceh-18, mca-2, adt-2, del-6, elo-2, ncx-2, asb-2, Y32F6A.4, T21C9.6, egl-8, ace-2,
best-14, Y15E3A.4, dhcr-24, tyr-6, sptl-2, gba-1, C04E12.4, asp-2, kin-2, ipgm-1, xdh-1, fard-1, mlc-2, T16G12.1, ZK121.2, ifa-1, gdh-1, csq-1, gst-27, gtl-1, Y70G10A.3, srlf-32, F46H5.7, nkb-3, dct-6,
bcat-1, R09H10.5, haf-9, K02F3.2, azin-1, ncx-1, cgr-1, vha-4, gldc-1, fshr-1, pes-7, C31H5.6, kcc-1, C23H3.2, pgp-3, F49E2.2, ZK1321.4, C46G7.2, alh-6, prdh-1, ampd-1, lev-11, kola-5, catp-7, gas-1,
AC3.5, C05D12.3, mct-4, fdr-1, scav-1, B0303.11, cpz-2, nep-17, rhr-1, vha-15, T08B1.1, tpi-1, nspg-13, ifd-1, saeg-1, ptr-21, gpd-2, rskn-2, nspg-6, erm-1, spin-1, pes-9, K11D9.3, hpd-1

Gene list: acidic amino acid transmembrane transporter activity (GO:0015172)
